# Aicardi-Goutieres syndrome 7

Organism: Homo sapiens
Source: GenCC gene-disease validity submissions

Genes (1):
- IFIH1 (interferon induced with helicase C domain 1): definitive (autosomal dominant, Illumina) PMID:16625202 PMID:24686847; strong (autosomal dominant, Labcorp Genetics (formerly Invitae)) PMID:615846 PMID:24686847; definitive (autosomal dominant, G2P) PMID:24686847 PMID:24995871; strong (semidominant, PanelApp Australia) PMID:24686847 PMID:34185153

Identifier: MONDO:0014367
